peptidyl-arginine 3-dioxygenase activity
Drosophila melanogaster, Gene Ontology annotations

Catalyzes the reaction: 2-oxoglutarate + [protein]-L-arginine + O2 = [protein]-(3R)-3-hydroxy-L-arginine + CO2 + succinate.

Identifier: GO:0106157
Synonyms: L-arginine 3-hydroxylase activity
Parent terms: is a 2-oxoglutarate-dependent dioxygenase activity; is a catalytic activity, acting on a protein
Aspect: molecular function
Evidence codes: IBA biological aspect of ancestor; IEA electronic annotation; ISS sequence or structural similarity

Genes annotated directly (1):
- JMJD5 (Jumonji domain containing 5): enables, IEA; ISS; IBA
